microRNA set: NONHSAG051541
Species: Homo sapiens
Database: miEAA, NPInter mature

microRNAs (2):
hsa-miR-214-5p, hsa-miR-375-3p
